negative regulation of smoothened signaling pathway
Caenorhabditis elegans, Gene Ontology annotations

Any process that stops, prevents, or reduces the frequency, rate or extent of smoothened signaling.

Identifier: GO:0045879
Synonyms: down regulation of smoothened signaling pathway; down-regulation of smoothened signaling pathway; downregulation of smoothened signaling pathway; negative regulation of hedgehog signaling pathway; negative regulation of hh signaling pathway; negative regulation of smoothened signalling pathway
Parent terms: is a regulation of smoothened signaling pathway; is a negative regulation of signal transduction
Regulates: negatively regulates smoothened signaling pathway
Aspect: biological process
Evidence codes: IBA biological aspect of ancestor; IEA electronic annotation

Genes annotated directly (3):
- ptc-1 (Protein patched homolog 1;SSD domain-containing protein): involved in, IBA
- ptc-3 (Protein patched homolog 3): involved in, IBA
- Y92H12A.2 (E3 ubiquitin-protein ligase;HECT-type E3 ubiquitin transferase): involved in, IEA
